Organism: Mus musculus
Source: Alliance of Genome Resources disease annotations
Evidence codes: IEA electronic annotation

Associated genes (1):
- Epha10 (Eph receptor A10): implicated via orthology, IEA based on EPHA10 (Hsa)

Disease: autosomal dominant nonsyndromic deafness 88
An autosomal dominant nonsyndromic deafness characterized by postlingual progressive severe sensorineural hearing loss with tinnitus that has material basis in heterozygous mutation in the EPHA10 gene on chromosome 1p34.
Identifier: DOID:0070611
Synonyms: deafness, autosomal dominant 88; DFNA88; hearing loss, autosomal dominant 88
Parent terms: is a autosomal dominant nonsyndromic deafness
